Organism: Caenorhabditis elegans
Source: Alliance of Genome Resources disease annotations
Evidence codes: IEA electronic annotation

Associated genes (1):
- tbx-33 (Putative T-box protein 33): implicated via orthology, IEA based on TBX21 (Hsa)

Disease: asthma, nasal polyps, and aspirin intolerance
A respiratory system disease characterized by asthma, aspirin-induced bronchoconstriction, and nasal polyps.
Identifier: DOID:0111579
Synonyms: ASA Triad
Parent terms: is a aspirin-induced respiratory disease; is a Nasal Polyps
